Acute Undifferentiated Leukemia
Homo sapiens, Enrichr library DisGeNET

Set type: genes associated with a disease
Resource: https://www.disgenet.org

Genes (75):
ABL1, ADA, ALOX15, ANPEP, BAALC, BCL6, BCR, CCR7, CD34, CD38, CD93, CD96, CSF1R, CTSG, DEK, DERL3, DNMT3B, EIF4E, EPHA3, EPO, ERG, EZH2, F2R, FANCB, FLT3,
FOXM1, FUT1, GATA1, GATA2, GLI2, HOXA9, IGFBP7, IGHE, IL2RA, IL3, ISG20, ITGA2B, KDM1A, KDM5B, KDR, KLRC4-KLRK1, KLRK1, KMT2A, KRT7, LYL1, MBD2, MECOM, MEIS1, MIR126, MPO,
NFKB1, NR3C1, NRAS, PBX3, PHF6, PMEL, PML, PRKAA1, RELA, RUNX1, SALL4, SCLY, SET, SLC3A2, SNRPN, STAT5A, STAT5B, STIL, SYVN1, TAL1, TBX1, TNFSF10, TP53, TSPAN3, VEGFA
